# arrd-13

Organism: Caenorhabditis elegans
Source: WormEnrichr library PPI Hubs BioGRID 2018
Set type: interaction partners of the named gene

Genes (13):
- Y42H9AR.1 (PDZ GRASP-type domain-containing protein)
- C18B2.5 (G domain-containing protein)
- lst-1 (Lateral signaling target 1 protein)
- drp-1 (Dynamin-1-like protein drp-1)
- npp-5 (Nuclear pore complex protein 5)
- ima-3 (Importin subunit alpha-3)
- arrd-13 (Arrestin C-terminal-like domain-containing protein)
- eif-2Balpha (Translation initiation factor eIF2B subunit alpha)
- C39D10.7 (Chitin-binding type-2 domain-containing protein)
- arrd-19 (Arrestin C-terminal-like domain-containing protein)
- rad-23 (UV excision repair protein RAD23)
- memi-3 (MEiosis-to-MItosis transition associated)
- scpl-1 (CTD small phosphatase-like protein 1)
